Gene set: LINC02023
Species: Homo sapiens
Database: Enrichr library lncHUB lncRNA Co-Expression
Set type: genes whose expression correlates most with the named gene across public RNA-seq samples
Resource: https://amp.pharm.mssm.edu/lnchub/

Genes (100):
ADAMDEC1, ADTRP, ANKRD40CL, ANKS4B, APOBR, AQP8, ATP10B, ATP8B1, B3GALT5, BCL2L15, BEST2, BEST4, BTNL3, BTNL8, CA1, CA4, CA7, CASP5, CASP7, CDH17, CDX1, CDX2, CEACAM1, CEACAM7, CHP2,
CHST5, CLCA4, CLCN2, CLDN23, CLDN7, CNNM4, COXFA4L3, DHRS11, EPB41L4B, ETHE1, FABP1, FAM3D, FFAR4, FRMD1, FUT3, GGT6, GPA33, GUCA2A, GUCA2B, HEPH, HHLA2, ISX, JCHAIN, KRT20, LGALS3,
LGALS4, LRRC19, LRRC66, LYPD8, MEP1A, MIER3, MISP, MOGAT2, MS4A12, MUC12, MUC13, MYO1A, MYO1D, NXPE1, NXPE2, NXPE4, OTOP2, PEX26, PHGR1, PHLPP2, PIGZ, PIP5K1B, PLAC8, PLS1, PPP1R14D,
PRELID2, PRR5L, PTPRH, SATB2, SDCBP2, SELENBP1, SLC26A2, SLC26A3, SLC51B, SLC67A1-AS, SQOR, ST6GALNAC1, SULT1B1, TDP2, TMEM236, TMEM238L, TMEM45B, TMEM54, TMIGD1, TRPM6, TUBAL3, UGT2B17, XK, ZG16, ZNF575
